Organism: Homo sapiens
Source: Probes & Drugs

Targets (10):
- IMPA1 (inositol monophosphatase 1): biochemical pActivity 4.9
- HSD17B10 (hydroxysteroid 17-beta dehydrogenase 10): biochemical pActivity 4.55
- HPGD (15-hydroxyprostaglandin dehydrogenase): biochemical pActivity 4.55
- PTPN11 (protein tyrosine phosphatase non-receptor type 11): biochemical pActivity 5.2
- ALDH1A1 (aldehyde dehydrogenase 1 family member A1): biochemical pActivity 4.5
- KMT2A (lysine methyltransferase 2A): biochemical pActivity 5.05
- KDM4E (lysine demethylase 4E): biochemical pActivity 4.6
- MEN1 (menin 1): biochemical pActivity 5.05
- NPSR1 (neuropeptide S receptor 1): biochemical pActivity 5.1
- CASP1 (caspase 1): biochemical pActivity 4.6

Compound: WL-328811
